Organism: Homo sapiens
Source: Harmonizome dataset TargetScan Predicted Conserved microRNA Targets
Set type: microRNA
Association: target gene-microRNA associations predicted using conserved miRNA seed sequences
Measurement: association by computational motif search

Genes (240):
RAPH1, HBD, LYZ, CREB3L1, GRID1, CAPSL, ZBTB33, DESI2, TCEAL8, TMBIM6, LARP1B, NAB1, ZC3H12C, REPS1, LCE6A, RPS6KB1, FN1, PROCR, INPP5B, SNRPD3, TRAF7, DYRK2, IGSF9B, KIRREL2, ROCK1,
PFKM, PDE8B, ARL8A, SPATS2L, SLC38A1, PGK1, RAB10, ZNF22, SIGLECL1, C1orf198, IGSF1, PCDH9, CORO6, SLC30A8, BCL7B, NOL6, HCN3, COL4A4, ZNF280C, ST8SIA5, OXSR1, GFAP, KIF6, TUFM, XKR6,
SOBP, PTPN23, DNAJA4, SP7, CAMSAP3, TTC39C, FOLR2, HMGXB4, APOOL, SP5, AKIRIN1, MTF1, PDE7A, E2F3, NSD2, ZNF576, ZC4H2, SNX27, VPS13D, CCDC178, HIF3A, VAT1, FMNL3, SMG1, POGK,
EPDR1, STARD9, KCNJ11, TMEM255A, ELAPOR1, IL10RA, G6PC1, CD40LG, TBC1D9B, NCKAP5L, RNF144A, FGF9, HIPK2, XPNPEP3, TENT5C, HNRNPUL2, ZNF740, DUSP6, SP1, DDTL, HECA, GLI3, NTM, PEX26, DNAJC18,
HMGB2, NIPA2, CUL3, OTP, ZNF512, B3GALNT1, HOXB3, RHO, ETS2, TMEM130, ITPR2, C3orf70, BAG4, RNASE13, CHTF8, RABEP2, ATP4A, BOLL, SH3BGRL2, BCL2L14, LHFPL3, IL13RA1, CANX, LUZP1, CRIM1,
CPSF7, PPP2R2A, TRAK1, CAMK2D, FMOD, INAVA, RPP14, NUMA1, EPN3, TCEANC2, SYNC, YTHDF1, MPIG6B, ULK2, SLC2A4, TLE3, CACNG2, CNOT6L, POLR2F, KNCN, NUDT10, NRP1, USP37, ANKFY1, ESRRA,
FBXL7, HOXA4, MAP3K9, VAMP4, YIPF3, ZMIZ2, LOXL3, WFIKKN2, PRKD3, JAG1, TET2, VWA3A, RNF8, MARCHF9, LENG8, COPS2, PRPF40A, CLSTN3, GUCA1B, WIPF3, NAP1L5, CKAP4, GRIA4, PAK6, KSR2,
GGT7, MXRA7, CLPB, PBX2, DPF2, ABCD1, CERS2, GALNT15, IQSEC2, MRPL35, KALRN, LY6E, GOSR2, SCML4, CLIP3, PPP1CA, HPCAL4, PLAGL2, ARHGAP26, PTGS2, FBXO41, TLCD5, RAI1, SLC2A3, DCP2,
DKK3, MCTS1, ITGA5, EBF4, QKI, AP2B1, USP47, IKZF2, RRP15, DCC, SMARCC2, TTBK1, ATG13, LINC02898, SPN, NCBP3, KCTD15, DSTYK, PRCD, GATC, NTN1, LPP, TPBGL, GPR26, CC2D1B,
ONECUT2, BTRC, PAFAH1B2, ANKRD52, EAF1, SYNRG, EHF, IL16, CRKL, TANC2, ADCY6, RBSN, ZDHHC9, SHISA6, BACH2

Set: hsa-miR-3160-3p
Link: http://www.targetscan.org/cgi-bin/targetscan/vert_70/targetscan.cgi?mirg=hsa-miR-3160-3p
